# IRAK3 (interleukin 1 receptor associated kinase 3)

Organism: Homo sapiens
Source: KEA3, Cheng.PPI library
Content: binding partners compiled by Cheng and colleagues

Interacting proteins (18):
- NTRK3 (neurotrophic receptor tyrosine kinase 3)
- NSA2 (NSA2 ribosome biogenesis factor)
- MYD88 (MYD88 innate immune signal transduction adaptor)
- CDCA5 (cell division cycle associated 5)
- FOLR1 (folate receptor alpha)
- ADH1B (alcohol dehydrogenase 1B (class I), beta polypeptide)
- HOXB7 (homeobox B7)
- TRAF6 (TNF receptor associated factor 6)
- ECM1 (extracellular matrix protein 1)
- NONO (non-POU domain containing octamer binding)
- ATP6V0B (ATPase H+ transporting V0 subunit b)
- CD14 (CD14 molecule)
- LDB1 (LIM domain binding 1)
- IRAK4 (interleukin 1 receptor associated kinase 4)
- COPB1 (coat protein complex I subunit beta 1)
- IRAK2 (interleukin 1 receptor associated kinase 2)
- IRAK1 (interleukin 1 receptor associated kinase 1)
- TICAM2 (TIR domain containing adaptor molecule 2)
